Organism: Nakaseomyces glabratus CBS 138
Source: Candida Genome Database phenotype annotations

Genes whose perturbation gives this phenotype (1):
- GWT1 (glucosaminyl-phosphotidylinositol O-acyltransferase): gain of function, haploid, classical genetics PMID:31611349

Phenotype: resistance to chemicals: increased (Manogepix)
Parent terms: is a resistance to chemicals: increased
